progressive myoclonus epilepsy 7
Caenorhabditis elegans, Alliance of Genome Resources disease annotations

A progressive myoclonus epilepsy characterized by onset of severe progressive myoclonus and infrequent tonic-clonic seizures in the first or second decades of life that has material basis in heterozygous mutation in the KCNC1 gene on chromosome 11p15.1.

Identifier: DOID:0111447
Synonyms: EPM7; KCNC1-related condition; KCNC1-RELATED DISORDER; MEAK; myoclonus epilepsy and ataxia due to potassium channel mutation; PME type 7
Parent terms: is a autosomal dominant disease; is a progressive myoclonus epilepsy
Evidence codes: IEA electronic annotation

Associated genes (3):
- egl-36 (Potassium voltage-gated channel protein egl-36): implicated via orthology, IEA based on KCNC1 (Hsa), Kcnc1 (Mmu)
- shw-1 (BTB domain-containing protein): implicated via orthology, IEA based on KCNC1 (Hsa), Kcnc1 (Mmu)
- shw-3 (BTB domain-containing protein): implicated via orthology, IEA based on KCNC1 (Hsa), Kcnc1 (Mmu)
